LINC02015
Homo sapiens, Enrichr library lncHUB lncRNA Co-Expression

Set type: genes whose expression correlates most with the named gene across public RNA-seq samples
Resource: https://amp.pharm.mssm.edu/lnchub/

Genes (100):
A1CF, ABCC2, ABCC6, ABLIM3, ACAD11, ACMSD, ACSM5, ADH6, AGMO, AIG1, AKR1C4, ALPK2, ANGPTL3, ANGPTL4, BHMT2, BNIP3, C8A, CFI, CGREF1, CIDEB, CP, CPB2, CPN2, CRYZ, CYB5A,
DMGDH, DPYS, EHHADH, ENPEP, F2, FAH, FBXO17, GCKR, GLRX, HAAO, HAO1, HNMT, HPS3, HPX, HSD3B7, IKBIP, INSIG2, ITIH1, ITIH4, KHK, KMO, LBP, LEAP2, LOX, MAT1A,
MMAA, MST1, MTARC2, NNMT, NPHP3-ACAD11, NR1H4, PBLD, PECR, PIPOX, PLA2G12B, PLIN2, PLOD2, PROC, RBP5, RIDA, SAA4, SEPSECS, SERPINA1, SERPINA10, SERPINF2, SLC16A13, SLC28A1, SLC2A2, SLC37A4, SLC39A14,
SLC41A2, SLC5A9, SLCO1B1, SMLR1, TFPI, THPO, TLR3, TM4SF18, TMCC1, TMED5, TMEM140, TMEM176A, TMEM176B, TMEM37, TRIM55, UGT1A1, UGT1A10, UGT1A3, UGT1A4, UGT1A5, UGT1A6, UGT1A7, UGT1A8, UGT1A9, UPB1
